bile duct carcinoma
Xenopus tropicalis, Alliance of Genome Resources disease annotations

A bile duct cancer that has material basis in abnormally proliferating cells derives from epithelial cells.

Identifier: DOID:4897
Parent terms: is a carcinoma; is a bile duct cancer
Child terms with annotated genes: bile duct adenocarcinoma (132)
Evidence codes: IEA electronic annotation

Associated genes (1):
- slc7a5 (solute carrier family 7 member 5): marker via orthology, IEA based on SLC7A5 (Hsa)

Further genes annotated to more specific terms (131):
slc4a4, il4r, anxa2, wdhd1, alb, muc2, muc4.2, muc4, muc6, LOC105945797, notch1, runx1, hsp90aa1, kmt2c, LOC116412004, ugt1a1, nos2, kras, ncam1, LOC101730988, prss56, mgmt, hgf, LOC116412104, idh1,
il6, mki67, LOC116406450, ptgs2, cycs, adrb2, slc60a1, hdac6, cdkn2b, ppia, smad4, runx3, LOC100498375, LOC100485356, LOC100490385, prex2, LOC100487812, met, tgfb1, mdm2, LOC100490280, LOC100485197, ttr, LOC100485319, LOC100495470,
foxp3, cyct, fut2, idh2, apoa1, pten, gata6, XB5857568, LOC496623, prss1, try10, kit, LOC100485405, ppp3ca, LOC100498223, fgf2, pbrm1, pawr, mmp9.2, XB990108, LOC100497569, osbp2, becn1, pir, atg101,
sox17a, il1r2, rassf8, LOC108647333, tep1, epo, braf, wnt9a, muc5ac, ogg1, fut1, xpo1, tnc, cst8, mmp2, krt7, LOC101730710, rnf43, sox2, LOC101730924, arid1a, apc, lrp1b, panx2, hsp90ab1,
rac1, muc17, prss2, socs3, LOC100495232, abcc2, faslg, asph, sox17b, epor, tgfbr2, gstm1, LOC100492329, XB22062350, fas, LOC116409832, alox5, ezh2, nr1h4, LOC100494747, LOC105948365, muc1, ptgds, bap1, fscn1,
LOC100488106, mthfr, LOC100497756, LOC100498083, thbs1, ins
